hsa-miR-625-5p
Homo sapiens, DIANA-TarBase v9

Targets supported by HITS-CLIP (451):
TCERG1, OSBPL8, FAM117B, FUCA2, BICC1, PCDHA9, DNAJC13, RPS6KB1, PPP2CA, PCDHA4, DMXL1, PCDHA12, STIL, SLC52A2, KLF7, CDK8, UBR3, RPS10-NUDT3, MAGED2, MEX3B, ENSG00000289027, UBA5, GARNL3, SOCS6, NFKB1,
FRMD5, LTBP3, FAM193A, ZNF462, BAZ2B, CNOT4, FBL, NARF, ADPRM, ENSG00000256500, PIK3R4, IGF1, MON2, GPAA1, SULF2, PEX11B, TLR4, ARPC4, BSDC1, RBM4B, CLIP3, BICRAL, UAP1L1, BTBD3, S100A10,
ZDHHC5, MLST8, PCDHA2, ENSG00000288637, LYST, ENSG00000272772, HCAR1, PCDHA6, PRCP, TNRC6C, ALDOA, SPPL3, GABBR1, RAP1A, RYBP, COBLL1, ANKIB1, PTOV1, SUMO2, MAPK9, ENSG00000289694, MBD2, ANKRD50, GABRB3, GAA,
SLC40A1, GBF1, NFAT5, SLC68A1, TCF12, TSNAX-DISC1, STAM, TSNAX, TLE4, ORC2, PTPRJ, DOP1B, C1GALT1C1, RING1, TMTC3, KIAA0586, SMU1, TTLL4, CASZ1, GNE, COBL, MACROD2, CCSER2, DOCK7, ENSG00000290230,
PCDHA13, FKBP9, STMN2, UBE3C, AKAP9, N4BP2, NIM1K, HERC1, MAPKAP1, HEXA, B3GAT1, CPEB3, MPPED2, CORO2B, CADPS2, PTPRR, RLF, GABARAPL2, DAP3, KDM4A, SNX3, ZNF385D, LSG1, ADGRL3, SLC4A10,
ARHGAP21, KNDC1, NFIA, HEPACAM, SYNE3, RPS6, SCRN2, TBC1D17, MAPRE1, UBAP1, MARS1, ENSG00000266086, ARMCX2, SPARC, GLE1, NUP205, TSSC4, INTS7, SP3, CALR, UBA2, SDC4, PCDH19, AFF4, TCFL5,
CEP85, ENSG00000260342, RANBP6, DNAJC8, SIPA1L3, ACTL6A, DHX30, SPTSSB, NCKAP5, PRKCD, TOP2A, ARL6IP1, RPN2, PCDHA3, PRKACB, MTHFD1, AXL, PALS2, DDHD2, IBTK, KDM1B, MTMR2, SAP30L, NBAS, ZNF667,
MITF, ANKRD28, FOXP2, NF2, APAF1, LIFR, NDUFS1, TDRD7, SMARCB1, TUG1, ENSG00000285733, RBM27-POU4F3, NPC1, CUL2, PLK2, SIAH1, ENSG00000289490, SCD, ZC2HC1A, TRMT10C, COG5, ENSG00000283228, NMNAT1, MYEF2, VKORC1L1,
ADGRF1, TRPS1, NLGN1, HIPK3, DLC1, HMBS, KIAA0513, KAT2B, ERMP1, NBEAL1, DDX5, NCOA1, STARD4, CTSA, MICAL3, NDUFB2, ECI2, EFCAB14, OGFRL1, KLF10, ATXN2, EML2, SLC6A14, KCTD3, AMER2,
PSMA5, RNF26, ROBO1, TIPARP, NAB1, ELAVL2, SMARCA5, CHL1, CTBP1, RFX7, SPG21, LRIG1, SUPT6H, SCAF8, SPG11, NEK6, ARHGAP29, ITPKB, CKAP5, PRLR, WDR27, TGFBR3, CAMSAP2, CNPPD1, GOLGB1,
DENND10, SLC43A3, PITPNA, SLC30A6, RIC8B, MICAL2, ENC1, SHISA9, VMA21, HIBADH, ZNF827, NEMP1, NOCT, ANTXR2, PPP2R5A, PCDHA5, LPIN2, LRRC8B, SOAT1, TMEM131, FOXP1, FAT4, CDH11, COPG2, MAGED1,
ARPC5, IGLON5, PLS1, RIMBP2, IFT57, PCDHA1, WIPI1, JAG1, TRIQK, DNAJC3, MAGI1, INSM1, DOCK4, PCDHAC2, METTL1, TRIM2, ARPC2, DXO, KMT5A, WDR74, POMK, TPBG, SHC3, IREB2, RALA,
TRAF6, CCNE2, ENY2, PAPSS1, NCOA3, ST7L, PPA1, SSBP3, FZD3, IER3, POC1A, VAPA, RAB3GAP2, HDAC9, SNAP91, VASP, SRSF4, RNF141, ENSG00000257411, ISL1, SORL1, C5orf22, SLC4A11, STK38L, LARS1,
LSM11, NDUFA10, ACVR2B, ASCC3, SPAG9, CPNE1, ESCO1, TRPC4AP, HPS3, ITIH5, ATP6V1E1, MAP1LC3A, TIAM1, MAML1, PCDHAC1, MBTD1, HEATR5B, MARCKS, ENSG00000284989, DEK, PI4K2B, ATF7IP, PDGFRB, ETV1, DDX1,
HNRNPA3, ARHGEF7, UTP15, PCDHA7, RPS6KC1, NCOR1, MFSD6, RBMS1, UTP20, FZD6, FRRS1, TRANK1, LRRC3B, GRIA3, TTC28, DCLK1, COLGALT1, PDE3B, PCF11, P4HTM, CAPN15, ELOVL1, HS3ST4, SATB1, LIG3,
EIF2AK3, CELF4, SCAMP5, PA2G4, HERC4, PCDHA10, COX6C, ARMCX1, CALM2, AGO2, PDE7A, TMEM35A, SMOC2, KMT5B, SRSF7, EPB41L3, TMBIM4, ENSG00000228144, GAP43, PCDHA8, SLC7A11, CLCN4, FAM131B, DLST, ZZZ3,
CSDE1, KCND3, LEMD2, BRINP1, HGSNAT, AGTPBP1, REEP1, TMEM170B, DGLUCY, NFE2L2, VPS13C, L3MBTL2, GALNT1, OGA, SET, VBP1, PHACTR4, GRM5, RAD54L2, ASPA, SPTBN2, FUNDC1, BRINP2, PRKAG2, GDA,
LSM14B, PPM1G, SMCHD1, BTF3L4, PCDHA11, CCKBR, TOPBP1, MRPL40, MED12L, PTBP3, JAZF1, CLIP1, RABAC1, FOXO3, GID8, UAP1, STC1, TAX1BP1, RAF1, OCIAD1, YY1, AHCYL1, RASGRP3, MTCH2, SOX10,
XPO5

Targets supported by HITS-CLIP, PAR-CLIP (399):
ABHD18, ACIN1, ACTB, ADGRL1, ADNP, ADNP2, AFDN, AFTPH, AGPAT1, AKAP10, AKAP13, AKT1, ALDH18A1, AMMECR1L, ANKRD11, ANKRD12, ANKRD17, ANKRD44, ANKRD52, AP1G1, AP2B1, API5, APPL1, ARF3, ARFGAP2,
ARID1B, ARID2, ARIH2, ARK2N, ARL5A, ARNT, ARRDC4, ASH1L, ATN1, ATP1A1, ATP6V0E1, ATP6V1A, ATP9A, ATXN2L, AXIN1, BAZ2A, BCL9, BHLHE40, BLTP1, BMF, BMI1, BRAF, C6orf132, CACUL1, CALU,
CAPRIN1, CBX4, CBX5, CCNI, CDC42, CDC5L, CDK12, CELSR2, CELSR3, CEP170, CERS2, CERS6, CHD6, CHP1, CLIC1, CNOT1, CNOT6L, CNOT9, CPEB4, CREB1, CREBBP, CREBRF, CTDSPL2, CTNNB1, CUL1,
CWC22, CYFIP2, CYP51A1, DAD1, DAG1, DCAF10, DCAF12, DCP2, DCUN1D1, DDR1, DDX21, DDX56, DDX6, DHX29, DHX37, DIAPH1, DICER1, DIP2B, DNAJC14, DPAGT1, DPYSL5, DVL3, DYNC1H1, DYNLL2, DYRK1A,
DZIP3, EAF1, ECPAS, EDEM1, EGR1, EID1, EIF1, EIF4G1, EIF4G2, ENO1, ERLIN1, ESYT1, FAR1, FBRSL1, FBXW11, FBXW7, FCHO2, FKBP1A, FNDC3B, FOXA1, FRS2, FRYL, FSTL1, GABPB1, GATAD2B,
GCN1, GIGYF2, GLCCI1, GNA11, GSE1, GTF2A1, HBP1, HCFC1, HDAC4, HDAC5, HDLBP, HECTD2, HIPK1, HIVEP1, HIVEP2, HM13, HMGA2, HMGXB4, HNRNPAB, HSPB1, HYCC2, ICE1, IKZF2, IL13RA1, ILRUN,
INTS6, IPO5, IPO7, IPPK, ITPRID2, KAT6A, KCNC3, KDM1A, KDM3B, KLF3, KLHDC3, KMT2A, KMT2C, KMT2D, KPNA6, KRAS, KRT80, LARP1, LCOR, LMO4, LOC112694756, LRBA, LYSMD3, MACO1, MAN1A1,
MAP1B, MAP2, MAP3K2, MAP4, MAP4K4, MARCHF6, MARCHF9, MARF1, MAST2, MBNL2, MDGA2, MDM2, MED13L, MEF2D, MFF, MGA, MIER3, MLLT1, MRTFA, MSL1, MTMR4, MYH10, NBEA, NCOA6, NECAP1,
NFATC3, NFIC, NFIX, NISCH, NOL4L, NOVA2, NR1D2, NR2F2, NR6A1, NSD3, NT5DC3, NUAK1, NUCKS1, NUDT3, NUFIP2, NUP210, NUP98, NUTF2, OGT, OXA1L, OXR1, OXSR1, PAFAH1B1, PALM2AKAP2, PAPOLA,
PDGFB, PDPR, PGAM5, PGAP1, PIM1, PLAGL2, PLCG1, PLEKHA3, PLEKHM3, PLPPR2, POGZ, POU2F1, PPA2, PPIG, PPP1CB, PPP1CC, PPP1R9B, PPP2R2A, PPP4C, PPP4R3A, PPP6C, PRDM16, PRDM4, PRKAR2A, PRKDC,
PRPF8, PRRC2A, PRRC2C, PSMD2, PSMD3, PTPRF, PUM1, PUM2, PURA, PXN, QKI, QSER1, R3HDM1, RAB12, RAB5B, RAD21, RAD23B, RAPGEF1, RAPH1, RBFOX2, RBM27, RC3H1, RC3H2, RCOR1, REEP3,
RGP1, RIC1, RIF1, RLIM, RNF10, RNF167, RNF216, RNF44, RSPRY1, RUBCN, RUVBL2, SACS, SAMD4A, SBF2, SCAF11, SEC24B, SEH1L, SERF2, SERPINE1, SESN3, SETD5, SF1, SF3B1, SFSWAP, SFT2D2,
SHOC2, SHTN1, SIK3, SIX4, SKIC8, SKP1, SLC16A14, SLC61A1, SMAP1, SMARCA2, SMARCD1, SMG1, SMIM13, SNX19, SOCS1, SON, SP1, SPIN1, SRRM2, SRSF1, SRSF2, SSX2IP, STK10, STK39, STMN1,
STT3B, STXBP5, SYNE4, SYNGAP1, SYNGR1, SYNJ2BP, TADA3, TANC2, TAOK1, TARDBP, TBL1XR1, TBR1, TCF7L2, TENT2, TENT4B, THBS1, THRAP3, TLE3, TLK1, TLN1, TMED8, TMEM181, TMTC2, TNFRSF21, TNIK,
TOP1, TP53BP1, TRIB1, TSR1, TUT4, UBE2K, UBE2N, UBE2R2, UBE3A, UBE4A, UBFD1, UHMK1, UPF1, USP10, USP22, USP24, USP46, USP9X, VAC14, VCPIP1, WASF1, WDHD1, WDR26, WIPI2, WNK1,
YLPM1, YTHDF3, YWHAZ, ZBED4, ZBTB20, ZBTB33, ZBTB37, ZBTB39, ZBTB4, ZCCHC14, ZFC3H1, ZFHX3, ZFHX4, ZFYVE9, ZKSCAN1, ZMYM4, ZNF148, ZNF384, ZNF385A, ZNF592, ZNF652, ZNF703, ZNF706, ZYX

Targets supported by Luciferase Reporter Assay (2):
FHIT, NTRK3

Targets supported by PAR-CLIP (2778):
MYOF SNX13 CTNND1 FCHO1 PAN3 STIMATE RNF213 MAPK6 DNHD1 HIPK2 TNRC6B WDR13 DCUN1D3 PTBP2 GSTP1 YPEL2 NUP93 PSMD5 TRIB3 CCDC32 CHTF8 HINT1 TEF NDFIP2 BCL2L13
CCNB1 LATS1 TMEM184C BUB3 CATSPER3 NEURL4 ZNHIT1 TOR1A RNF19A IPO11 ZNF200 HEBP2 FASTKD4 MAT2A RUNX3 PIP4K2A MFHAS1 STT3A TRAFD1 DAZAP2 SOX4 CELSR1 ARRDC3 RNPS1 ST3GAL2
TUBA1C CUX1 SP4 TBC1D9 UBE2D2 SYT16 PRKAR1A HOXB5 GOT2 BRPF3 HECTD1 TMCO6 CENPB SNAPC2 LYN VAMP2 SLC26A6 REEP5 KIF21B PRR11 MTCL1 AJUBA C8orf82 CD74 ATP13A2
PCBP2 RAD23A NECAP2 FAT1 MT-ND4 CIC FGF2 TTC7B TEAD3 SH3RF1 MTF1 ZFP91 LPGAT1 MLXIP TIMM10B PCYT1A KCTD6 MTHFR MYH9 CARS1 PALLD NOL9 VEGFA NACC1 VCL
SYVN1 RAP1GAP2 ZC3H12C NFKBID LRRC58 GTPBP2 TNRC6A PRKAB1 TDP1 RAB11FIP4 DNAJB1 SPEG PPRC1 CHD3 PER1 SRF FLRT2 POLR3C MED15 KLHL8 DCP1A CHST3 SELENOM FTSJ3 ZXDB
SPRING1 SP2 USP40 AP1M2 DOCK1 TRIM71 ATF7 CDC42EP1 PIP4K2B RNF215 PSMF1 LEPROTL1 AKAP12 STARD3NL TIRAP YWHAE UBE2J1 PPARGC1A HSPA5 PKM USP36 GPSM2 ACVR1 MRPL4 PRR5L
ERO1B LDB1 ARF1 ZNF529 ELOA ADAM9 TCF4 PIP5K1C SZT2 EDC3 RANBP2 USP39 E2F3 ELOC RAB7A GATA2 STRN CSTF3 ZNF581 TRA2B SZRD1 LEMD3 AK9 SPATA13 TCF20
PLEKHG6 SNRNP27 LRRC3 PRR14L DUSP2 ODR4 AUP1 CAND1 PPARGC1B SPECC1 CNOT6 SLC20A2 M6PR MUC16 MBNL1 DGKE SELENOW MYBL1 UBXN6 DR1 PEX13 EXOSC10 MIEF1 FNBP1 PTPA
ARIH1 MIER1 HS6ST1 ZNF24 HYCC1 CAD TRMT2B DUSP10 ZNFX1 SRM MED23 BAZ1B AP5M1 SEPTIN11 ACTN1 ENTPD2 CHRNA7 CTDSP2 LMTK2 CNOT2 EIF2S3 PNKD PCGF1 CTSC ATP6AP1
GATM HDAC3 BSCL2 TSEN54 UNK ABHD14B DNAAF3 CXCL16 AZI2 DFFA COPZ1 DAP KHSRP TTYH3 PRKD2 ZBTB38 RNF11 ADAMTS20 TNXB MAP3K7 BPTF TRIM44 MOB2 MMGT1 BECN1
SERPINB9 NRAS NRXN1 DNAJC2 ELMOD3 SAMD1 TGFBR3L ARMC5 MAP3K9 PEDS1-UBE2V1 BRD10 ESRP1 CABLES1 MCOLN1 RACGAP1 CCT3 BZW1 TMEM161A CACNB3 THAP7 SENP5 CLPB KISS1 DNASE1 KDELR1
PCGF2 SSH2 C14orf132 ZER1 AMDHD2 OBI1 NTSR1 GJA3 AHDC1 HNRNPH1 UMAD1 MARCKSL1 FYRD1 TSPAN5 IST1 MAP3K14 USP3 SWAP70 ZBED11 PRDM2 EEF1A1 AHCTF1 CA12 PLBD2 AGAP1
DCC GPD1L FGFR1 DYNC1LI1 CTNNA1 SPECC1L REL RBSN ZBTB17 AEN ZNF865 CALM1 DNMT3A CBLB POLD3 CEMIP2 ARPP19 NXN SOS1 CDK5RAP2 CNNM2 GID4 RETREG2 INTS5 HOXD13
IL1RAP ANKRD13C-DT PHLPP2 CNPY3 DLG1 AMD1 SEPTIN9 CLUH VARS2 FBXL22 FEM1B MARK4 GTPBP4 TMEM127 REPS1 AGRN NR4A1 LITAF FOXRED2 ZNF585A TET2 USP31 WEE1 TMUB1 CASTOR1
EARS2 EIF3D FIZ1 NFATC1 HOXA5 SEMA4B ZNF503 IRS1 AGAP3 PDE3A TOR3A C18orf32 C2orf42 PRRC1 CREBL2 R3HCC1 UBE2L3 TSC1 TMPPE ZBTB1 RFX5 STX3 EREG LAMC1 RECK
EDIL3 TLE1 ZFAND5 OSBP CHTOP TTC9 SEC24D GCC2 NAF1 MBOAT7 STARD13 PSMD11 ITIH3 CDC20 SEMA6B LRP1 AP1S1 FEM1C PLA2G6 ERH FAM193B SDE2 RETREG3 CLDND1 MARK2
CDC42EP3 EEF2 SORBS3 CYP26B1 CHPF PARP1 PFN1 BANF1 ERBB2 FASN GSK3B LRRC59 THAP11 ERRFI1 BRD9 AOC2 BICD2 FOXN3 STARD7 RO60 UCK2 ATXN7-1 SMG5 SACK1D SUPT4H1
ESF1 PTGS2 ADD1 MLF2 AKT3 PRKAB2 CCDC97 MAP2K2 ZBTB34 RECQL5 EMC9 SMAP2 RBM22 TRAPPC4 AP2M1 UBE2E2 DHX38 ARID3B SPCS2 PPCS ZMIZ1 XBP1 ZDHHC7 ATOSB PLOD3
FAH RCC1L ITGA2 SMARCC1 FERMT2 SETD7 SLC6A6 LAMA5 KIAA0408 DDX39A GNAI2 FBXO34 ELF3 ESAM XTBD1 DGUOK MSX1 ROMO1 PXDN YWHAQ C3 LMNB1 POGLUT3 IRF1 TEAD4
CHSY1 LNPEP EXOC7 GRK2 RAVER1 STAG2 LUZP1 MDFI CLOCK ZNF670 ERC1 OAS2 CSNK2A2 TMEM214 STK35 C1orf159 ATG5 EFHD2 LAGE3 XRN1 AMOTL2 TRIM28 SNRPC CBX2 TUBB4B
CBL MAP3K3 ERCC2 ZNF35 MSL2 TM9SF4 EXOSC2 TMEM265 ACADVL CIRBP ZFYVE26 PTPN18 MPRIP TUBA4A AIMP2 APEX2 UBXN1 COTL1 TXLNG FAM217B TONSL REXO1 CDK17 SH2B3 SLC2A1
SPINDOC RBM19 P2RY10 SMAD2 STAT3 ARL15 PDP1 SMC4 GNB1 VAPB ADIPOR1 DRAP1 SOCS7 CRAT GHITM CAVIN1 MIDN PRR12 TJP1 RHOBTB2 SPPL2A FBXL16 DAB2 RPRD1B RRN3
DCAF1 MBD1 TRIP6 RBM26 TOR1B RAPGEF2 ADAM10 INO80 VTI1B FAM219A JARID2 TIMM50 MSL3 GABRQ POLD2 TMCO1 GALNT10 MBD6 NEU3 HNRNPL MCCC2 FMNL2 TPI1 CLP1 ALDOC
FBXO7 SEC24C ZNF579 CDKAL1 WASF3 SETDB2 DGCR2 AKT1S1 PPP1R15A MT-CO3 HNRNPDL NADK CLDN4 FOXP4 FUS EFNA3 SLC10A3 ATRX SRCAP SMARCC2 GJB3 TMEM156 RICTOR STX1A ZNRF1
IGF2BP1 SMG6 GLS SH3BP5L LMAN2 USP15 CCDC186 ZNRF2 TMED7 ATP13A1 FARSB ZFHX2 SLC30A4 SEC23IP TNRC18 ZNF81 LANCL2 ALG3 IRF2BPL PSAP NHS KIDINS220 NCAPD3 ZNF318 ARMC7
TTI1 ESPL1 SGPP1 MIEN1 CPSF7 FHL1 POLR1G SLC25A33 BCR HNRNPUL1 TMEM170A UBE2Q1 SYN3 ZNF574 MED16 TMEM102 ZNF551 CHD7 NSD1 PKP4 PPP1R10 HNRNPU YTHDF2 OMA1 WDR7
SLC10A7 PABIR1 TRIM8 ZMYM2 PPP2R5C SSH1 ABHD2 FOS ALG11 ATG9A CREB3L2 VARS1 MST1R EI24 BMP2 MFGE8 USP28 HINT3 NFKBIA REEP4 PRICKLE1 SNX11 CLK2 TMEM94 RXYLT1
ONECUT2 CLEC16A DUSP14 PHIP ATP1B3 IKZF4 RNF126 EEA1 POU2F2 IRF5 STC2 RIMS3 ARID3A FNIP2 DENND1A ARHGAP5 ADARB1 PEDS1 IMMT NCOA4 NLE1 TMED9 TEAD2 LMNB2 ENSG00000270299
MAVS NACA AGPAT4 RBM33 BTBD7 SUPT5H DNASE1L1 KLF6 DUSP6 POLR1E C5orf46 TBC1D25 TMEM158 NIN DOHH PIAS2 PPP3CA SCNN1A UBC SLC17A9 USP19 WWC1 GLO1 CDC42BPA KLF5
TRAPPC14 CCDC88C SLFN5 TNS2 FRAT2 DDN ZFPM1 SDF4 MAX PGM3 VCP GANAB HINT2 PRSS21 TERF2 KIRREL1 FTH1 TTC7A LSR IER2 SNTB2 NHSL3 SREBF2 POMGNT1 CNN3
PBX3 STRN4 CD44 CCND3 SQSTM1 MRTFB TRIM68 COL4A2 EP400 CCAR2 SPSB1 YWHAB DCST2 SDHB R3HDM2 UBL5 ACLY TMEM39B SENP2 BCL2L1 PCK2 GLUL COA4 MRPS27 PHTF2
CAMTA1 SLC7A1 PYGO1 SLC30A7 GCOM1 ABCA2 KRIT1 ALDH2 JCAD EID2 GMPPA IFI6 PRRT1 ZFYVE28 SCAF1 HBEGF SLC38A2 DOC2B ACAP2 EPN1 PPP2R2D TMEM248 PEAK1 AGPAT2 FBXL19
SLC25A38 FGFBP1 SRSF11 BAHCC1 EIF5A ZNF106 SCD5 PLK4 CBFA2T2 INPPL1 SH3PXD2A HID1 POLD1 HHEX PEX11A ITM2B GFER CTC1 RPL15 HIC2 RPL8 SUV39H2 TSC2 NAIF1 DIAPH3
MYO5C GMPPB CD47 NUP50 NEDD4L DMD SPAG5 SDC1 PRSS16 PCNX4 CENPI FOXF2 MKNK2 CHMP4B MANBAL C1orf198 TOB2 LASP1 ABI1 GNG7 TUFT1 ZNF281 STIM1 SSRP1 JMJD1C
EYA3 RIPK2 TAF6 CDC25B LYSMD1 PPP1R13B MTMR3 RASSF8 CDK13 PPP3R1 CD2AP NUP188 PSMB7 SLC16A3 NDUFB9 RAP2B HELZ PEA15 BTBD2 GGA3 SMAD4 DUSP1 ELK3 GPR65 PDK2
TMUB2 TM9SF3 ARF4 IQSEC1 TMEM217 PDIA4 USP2 STAU1 TK1 SCRN1 ZFAT CORO1C RAB11B EPB41 NSMF POMGNT2 UBXN4 STARD3 PTPRU DUSP16 DUSP7 DMWD PCBP1 MATR3 SESN1
KLC2 POLR2K RERE SUGP1 IFIT2 CYB561 ADRA2C VPS4A BAIAP2L1 SHKBP1 TNKS YWHAH SPTY2D1 PHB1 DOT1L PPME1 DUSP3 F2R LYRM4 TIMP1 RHOA BCAP31 SREBF1 SACK1H GCAT
IGF2R SAMD8 DLG3 EIF5B YIF1A LEPROT KAT6B G3BP2 TBL3 GRN LTA ITSN2 SRSF8 ERLEC1 FOSL2 FHIP2A HYOU1 VIM PTPN9 SEMA4G SLC25A23 SLC37A1 CNNM4 CHD4 NUP85
MMP15 PPP1R12C OTUD7B MRPS15 TFG BACH1 SKI RPS6KA3 DUSP5 PVR SCAMP3 RAB5A ZNF227 PRSS22 PROX1 IP6K2 CHKA FBLN1 HIRA AZIN1 MTMR12 ADAM17 PAK2 PTPN23 PROSER2
USP54 HOXB6 RPS29 KIAA1958 LIF EHD4 ZDBF2 SIKE1 GNL1 BCKDK FASTK ZCCHC10 FKBP1C SART3 TLE5 LRRC57 XRRA1 METTL2B RDH11 ELL EPHB4 SP8 TIMELESS SERPINB1 ILF2
AASDHPPT CDK6 ADAR SLMAP NDRG3 PNISR FNDC3A UBE2Z MED19 TWF2 BIRC2 SBNO1 SNRPA TUBGCP6 SIX1 ITPR1 TIPIN RAB30 WDR73 OAZ2 SUMF2 TRAF7 PTGFRN PHOSPHO1 SHROOM3
KAT7 ENSG00000250644 MGAT4B MAPRE2 JMY RARG WHRN THOP1 DROSHA LMO7 MKI67 HAND2 HERC2 ARID4B PPM1J KPNB1 SF3B2 MTDH BCL2L11 YES1 ADCY3 JAGN1 HMG20A NEK2 ZHX1
TNFRSF10D DSP REXO2 PANK4 CBX7 UBTF PRCC DBN1 BCAS3 ARCN1 FBXO46 PSMD14 NBL1 STX6 ARHGDIA APOBEC3G ATP11B TTF2 NOTCH2 SRP68 RSRC2 UBN1 TAOK2 TPX2 RABGGTA
RUSC1 NEK9 SPAG4 SMYD5 ARID5B B4GALNT3 SRSF3 MBD3 ITPRIPL1 CLPTM1 CLPTM1L CDC42SE1 MN1 GTPBP8 AAR2 SYNE2 LHFPL5 FIP1L1 GINS1 HEATR1 PRKCH PYGO2 KANK3 ZC3H4 RABEPK
SATB2 EHHADH CEBPG DCAF11 ARHGEF11 SETD2 DCAF5 RNF14 IRF4 SACK1F KLF9 PROSER1 GAS2L1 EIF3G DMXL2 SLC44A2 NRDC KANSL3 FAF2 PDXDC1 UNC5B MLLT10 PACSIN2 TUFM EIF2AK1
AMER1 LGALS3BP ERAL1 GYS1 GLB1L2 ATP2A1 ETHE1 YY1AP1 MTSS2 VPS72 MYO18A ATP5F1C NOL6 TTBK2 CAV1 BIVM-ERCC5 WNT3 ZBTB44 SMG7 SMURF2 NDRG1 MACROH2A1 EXTL3 YTHDF1 TMEM205
IRS2 ATXN1L C22orf39 CUL4B BEGAIN ATG4C GIT1 SMAD3 RPS6KA4 APTX NSF NUDCD3 SMAD5 KDM2A FMNL3 PRR14 KIAA1671 MAN2A2 FKBP4 RRP9 NFKBIL1 MTCL2 KCNH2 PIP4K2C OGG1
ASXL2 IPCEF1 PIGO HOXB9 NUP133 CCNT2 PTPN14 RNF38 PHF8 MED13 ANXA7 UBALD2 ZBTB25 MAFK TOR2A DENND2B CORO1B RALGAPA1 TRAPPC10 ANGEL2 DUSP8 MXD4 SEMA7A PABPC1 LRFN4
ERCC4 ENTPD6 SETD1A TMEM259 PRKACA STK16 PLEC CWC25 ALX4 SPRY4 UBA1 DDX23 GNL3 C1orf210 EFNA1 FN1 MOV10 PHF2 GDPD5 ELMO2 PRRC2B DVL1 BCDIN3D LINGO1 SERTAD2
LCORL EZR ETV6 FAM169A CDH24 CNKSR1 SLC38A10 METTL9 EIF4A3 WBP11 JADE3 DHDDS FSCN1 BICRA SPPL2B LY6G5B HIC1 FMNL1 PSMD9 RCC1 ARHGEF2 IP6K1 MGRN1 CHST14 PNPT1
SLC35C1 DCBLD2 UBXN2B GPI TAF15 PFDN2 PDCD11 ZNF687 SBK1 ARL6IP6 TADA1 DUSP4 TOMM20 EIF4H ZNF335 ADGRL2 TEX2 SGK3 TSC22D1 NAT10 P4HB ZFP36 CNTRL MBIP AHR
FCGRT PAN2 RFX1 NCAPH TSSK6 NCKAP5L RIMS2 MADD ANKRD33B UBE2D3 TBC1D22B USP11 DDA1 DNMT1 BRI3 IFT46 WASF2 ARHGEF17 HASPIN HIF1A PPP1R2 ECD CTSB SLC2A14 GFPT1
PLXNB2 HDAC2 IRF2BP2 SEPTIN2 PFN2 MEGF8 MRPS16 HOXC10 NDUFA9 DDX20 THOC2 PTPN3 SEPHS1 MMP14 ZNF43 RETREG1 ERI3 FAM234B PKMYT1 SLC9A1 RBBP4 FTSJ1 EHBP1 PPP4R2 NRP2
GRB2 PM20D2 JPH1 LARP4B ENSA ATXN1 APH1A SEMA4D KMT2E CMTR2 PTPN1 GDI2 GAPVD1 EME1 ZNF770 LIG4 ZC3H10 FIGN DHX15 ARHGAP39 PPP2R5E RB1 KHNYN TBC1D24 COL1A1
HIF1AN ZNF280B MAL2 ADGRG1 MRPL22 SLC6A8 AAK1 RTKN2 MECP2 LGALSL XRCC5 EDC4 RNF2 SURF4 GNB2 UBE2O EIF2S1 CEP104 ATP2A2 NIBAN2 JADE2 RARA TMED10 AP1S2 EP300
SQLE FDFT1 RAE1 MAK16 STEAP3 FST HOXA3 TIGD5 SOX13 JRK BICDL1 SEC22C ARHGAP10 STOM PITPNM1 FRMD8 POLR1A FAM117A FGD1 PITPNB STX17 MC1R SEPTIN4 ANKDD1A KDM2B
SAP18 DIDO1 BZW2 RAB14 INPP4A GNPDA1 TMEM25 STAM2 CMPK2 HNRNPR AP1G2 ASXL1 S1PR2 B4GALNT1 HR TBP CACNA2D2 FOXJ3 CDKL5 XPO7 RTF1 HPS5 HMGXB3 TMEM41A ZIC2
TBC1D2 PURB PPIB SLC31A1 SCAF4 NAA20 CDK2 CKAP4 TELO2 HOXC13 STBD1 MCM2 DDHD1 CCDC6 ZNF354B RXRB SCAP RPUSD2 INO80E ZNF175 PLXND1 STK38 MYL6 ATF4 CXXC1
SMIM15 ESYT2 DOCK5 EIF6 XRCC3 IFRD2 TMEM147 HSP90AA1 SLC3A2 LARP6 IRAK1 TRIM33 MTA2 GPD1 HGS ABR CEP15 ADCK2 LZTS3 LRRC8D FLNB SF3A3 SNAPC4 RAB10 RAP1GAP
DERL1 SNX1 TBL1X KLHDC10 FLNC S1PR5 UNC13A CASP10 CLDN15 TAF3 TENM4 ZNF629 CFLAR TUT1 ANKS1A POM121C UBE2E1 MEF2A PHF20 PERP PNPLA6 NTSR2 UBE2W RBM39 FNBP1L
NMT1 PHPT1 E2F5 ZCCHC8 SAMD4B CLN6 PNN LRRC1 WDR33 ZBTB7A ATXN7L3 GTPBP1 THOC6 ARHGAP35 JPT2 CLPX ENSG00000254692 PRNP PPIE ST14 HSPA14 TSG101 PCNX1 TFDP1 TM9SF2
FADS2 CAMSAP3 EIF2B5 PGF SNRNP70 HIP1 PRPSAP2 MAZ MT-ND3 ODC1 SIM2 ACTG1 TAB2 NKIRAS2 DNAJB4 HK1 SCAND3 LATS2 SECISBP2L RAB3B TALDO1 ADORA2B KIF1C CLIC4 HDGF
ZNF451 MFAP3 EIF4B UBB PFAS UBLCP1 RAB5C ARHGEF26 RTN4RL1 RBMS2 PNMA1 GABPB2 NCDN TRAPPC3 SIPA1L1 UBASH3B GSPT1 PRPF3 PSMD1 SLC52A3 CD63 KDM6B LMX1B KSR2 AFG3L2
TRPC1 EPS15L1 DAZAP1 GCHFR CHD5 GRAMD1A MRPS25 SLC7A6 SALL4 DAPK1 GPER1 DDX17 MSI2 HAT1 EEF1A2 GATA3 SNW1 PHLDB1 GJB2 NFKB2 INO80D H2AX LIMK1 CSPG4 TMEM168
PCNX3 TMC4 BFAR KDM6A KLHL18 CLSPN BOD1L2 CFL1 GPATCH8 SMARCAD1 FZD5 PI4KB SELENOF ZMAT2 TTLL12 MTRR TNIP1 DCAF7 FAM120A HOXA9 ZNF558 CTTNBP2 EMB DNAJB12 ABCA3
ENSG00000241489 SIN3B STK11IP BROX MEX3C C16orf46 JPT1 TRAF4 KLHL15 YTHDC1 RNF34 BRPF1 RUNX2 STK36 PPIL1 WFS1 WDFY2 USP42 COPS7B SFXN3 CLEC2B CLTA ALG8 TP53I11 CDK16
MED1 SLC11A2 LOXL2 EDF1 ASNSD1 ZNF681 GTF2IRD1 TRIM29 CLU RGS5 MINK1 ELF4 ATXN7L3B TMEM79 PALM GORASP2 SIPA1L2 COPB1 FOXJ2 BMPR2 EGR3 COPA TMBIM6 LIMA1 HIVEP3
NHERF2 PPP2R5D DTL SLC71A2 GAS2 SMG9 PGAP4 NSD2 COX6B1 JADE1 BCLAF1 ASB6 FAM167A PLSCR3 UNG DDX42 NTRK2 SLC25A39 KLHL13 GRK3 FAM168A LCLAT1 XPO6 ITM2C LAMTOR1
AK2 DDX54 TSPYL2 ACACA PPP6R3 SLC48A1 HERC6 DNAH6 LRRC41 LPAR3 CSTF1 ZC3H3 ZBTB10 SERPINA1 TRIM25 ANKHD1-EIF4EBP3 MFN2 IDH3B GOLPH3L MED14 RTL8C TBC1D16 AKIRIN2 ARFIP1 KHDC4
EPHX1 FAM168B IGF2BP2 DHCR7 C11orf58 SRRT SESN2 GRAMD1B BRMS1L TFR2 TRAK1 NHSL1 WDR62 ZNF628 AKAP17A ZCCHC3 ZC3H7B PPP2R1A KPNA1 NAXE PYGB ZNF57 GPCPD1 ALDH9A1 TUBB
BCL6 SPINT1 TBC1D20 SGTA CIRSR OGDH PRMT6 CAPZB SUMO3 SELENOT TAF4 RHOBTB1 SEMA4C TSTD2 PLAUR COL5A2 WDR35 ZNF598 NGFR ERV3-1 PHLDB2 SMTN LTBR NBEAL2 RNF111
HLA-A SNX12 NUF2 ZFYVE27 CSRNP1 TMEM43 UBE2F PHACTR2 MAST3 STEAP2 IVD ENSG00000204422 CALHM2 AMMECR1 RHBDD1 HUWE1 MYO6 SMC3 ZZEF1 SENP1 EEIG1 GTF2H1 MOB1A ZFP36L1 SLC38A1
KCNMB1 DPH1 MFSD12 PAFAH1B2 TBKBP1 TTI2 EML4 KIF3C SLC25A44 DSE ACSL3 FCHSD2 SF3B3 U2SURP INTS2 TACSTD2 CLCN6 C11orf68 CPSF1 VGLL4 CDYL2 ANP32A PABPN1 C8orf76 PUS1
NAB2 COX8A CCND2 LAD1 ULK3 TPP1 SCG2 ATP2B1 ZNF621 MOB3C PPP5C PDE4D MTFR2 BRD2 CDCA2 CLASP2 BRWD3 UBAP2L USH1G ERF SBNO2 UTP14A ZFP1 MAFF TMEM171
INPP5A VPS26C KIAA1549 KLHL21 FBXO10 CARM1 DHX8 BRCA2 VCAN CRK RELT TMEM245 CHRD PRMT2IP NAA10 SH3BP2 IGSF3 GBA2 NR3C1 TRAP1 NECTIN1 GTF2F1 SEC14L4 INPP5E SEPTIN6
SLC39A6 CDC34 MYO9B TGIF2 LARS2 SHMT1 ZNF346 CHID1 RNF220 RBBP6 ADISSP KAT2A CSNK1E JMJD8 IL2RG RNF41 CRKL MDC1 TGIF1 TAGLN2 TAB3 HNRNPC MALL SRGAP2 ARHGAP23
ZNF292 SNRNP200 LHX4 TP53INP1 RDX NKX6-1 DNAJB2 AP5Z1 SLF1 PRPF19 DDX52 MLLT6 DHX34 ZFP62 GRPEL2 DGKD SHC1 CALM3 ZNF618 GNAI3 PLEKHH3 AMBRA1 PPARA NAV1 FHIP1B
ACOX1 ARL4A FAM120C DOK3 ECE1 TFRC SPRED1 SEC16A ARHGAP32 JOSD1 ATRN B4GALT5 TRIM24 ENTREP3 TNFAIP1 PLEKHG2 KIF21A COL6A1 STK4 SYMPK SETX MMS22L ANO9 CNKSR3 SPRED2
SCYL3 ABCF1 UBAC2 GATAD2A USP5 ABCC1 NFIB TFAP2A ZFPL1 SEZ6L2 BUB1B POLDIP2 FNBP4 AKAP11 TTK MTOR AGBL5 TMEM63B TPRKB SLC67A2 GET3 ERP29 PIEZO1 HOXC6 ENSG00000248751
DRG1 PLS3 SLC25A28 GPATCH2 EMP3 MTMR14 MYO15B PLEKHG3 ETF1 TGFB2 EEF2K FBXL12 WDR81 TRAPPC1 ARSA RREB1 ATP1B1 CYP2S1 NPHP3 PDIK1L RMND5A TMX2 ALKBH5 RORA PHLDA3
VEZF1 FLNA SLC25A25 CDKN2AIP ISYNA1 CELF2 CXXC5 PRDX6 COX10 UBR4 UBN2 PPP2CB ANTXR1 LOXL3 MVD MAP1LC3B PRKAA1 DPH2 SUN2 LDOC1 MPZL1 PYM1 ABCD4 ZNF512B PLXNA1
SBF1 CANX TNFRSF10B KLF16 DEDD CTIF NAA15 ITGA5 ZC3H13 NF1 MSANTD4 KDM5B NME1 DDX60 NUMB OST4 SIPA1 CRACD LRP8 PLD3 EIF4EBP2 EHD2 RANBP1 PROM2 GATB
FBRS BAP1 MGAT5 CDKN1A CABIN1 RTN4 MALT1 APOL6 OPA3 ZIC5 SUPT16H FZD4 MAPK1 INTS1 CRAMP1 ACVR1C POU4F3 RAB11FIP1 PGAM1 PWWP2A PLCXD2 TCIRG1 CUEDC1 AGTRAP HSPH1
KIF7 PABPC4 NACC2 LMBR1 MTCL3 RPS4X PRSS36 INKA2 MPZL2 DOK4 LRCH4 TNFAIP2 SFXN2 CD48 MICB BCAP29 MT-ND5 PEX5 SERINC3 FOXF1 EMC1 KCNQ2 BRI3BP TES ADGRB2
MIER2 WIPF2 PMEPA1 NCOR2 MT-CYB FOXK1 LDHA ZNF532 RPN1 B4GALT6 RUNDC1 SPATA2 LRP10 BLCAP DOCK6 STIP1 MTPAP NYNRIN UBR5 ZNF830 LURAP1L SAP130 HSPA12A HDGFL2 TRAM1
PLEKHO2 RNF4 IGF1R PUS7 MEAF6 MOGS WHAMM NCS1 SLC38A7 DHCR24 ARFGEF1 THAP4 S100PBP RNFT2 RIPOR1 RAB11FIP5 SRRM1 POLDIP3 FBXO21 TCF7L1 RBMX RFX3 CBX8 PPP3CC EDRF1
FAM222B ILF3 TPGS2 MIDEAS ETNK1 KIF1B PICALM SLC35E1 WNT2B CCDC50 ACTR1A MAEA SCN5A STX12 CIZ1 PIP4P1 SNRNP48 ABCC10 ELAC2 PEPD URB2 FBXW4 UFC1 HS6ST3 TENT4A
ASCC2 TNFSF9 PLCB3 SPEN ACP2 LRATD2 SYT7 TMEM237 MTF2 PPM1A GPRC5A NLGN2 SMCR8 MSN PATL1 HECA C2CD2L TCF3 ETV5 NPR2 VAT1 OTUD4 PREP JTB ARHGEF16
APLP2 MT-ND4L BAHD1 NDUFA12 NOP10 MYO1D ELP5 PANX2 KCNG1 RPL13 ZMYM3 ACOT7 ADAM19 DNAJC27 ITPRIP G3BP1 C2orf66 MXI1 CDC42EP2 MED22 BCL2 THOC5 KCTD15 FBXW5 RRP12
TRIM26 EHMT1 TOMM22 CRTC2 AKAP1 DCXR SLC4A2 POLH HOXB2 NPLOC4 HAPSTR1 FARSA RPL13A ZNF236 TUBA1A MED6 PHKA1 CSNK1G1 CBX6 CMPK1 ZNF646 GAPDH RTL8B ARL2 SH3KBP1
MCU ARAP1 ZBED6 SLC7A5 SLC38A12 RBM12 ASPM CYRIB LIN9 TOX2 DNAJA3 ST7 RECQL4 BRAP ARL8A UNC13B RTKN NUMA1 HEG1 NOS3 ABHD12 TATDN2 LOC128125822 DHX16 SLC19A1
EIF1AD CELF1 TMPO RCOR3 U2AF2 PJA2 MET TSPYL4 PES1 DPP9 GNA13 ENSG00000258881 USP37 HSP90AB1 C19orf47 SEC62 ZWILCH HBS1L UQCR11 GAN PCMTD2 EIF2B2 MDK CYB561D1 TRAF3
CCND1 CAMTA2 CNOT11 ABL2 KPNA3 MVP MTUS1 ALAS1 HP1BP3 SDC3 LPAR5 CLMN ADIPOR2 DLG5 TXNDC12 KLF8 C2orf69 RAB11FIP2 MITD1 CFAP97 CRTC3 MRPS18B NT5C3B CYLD NOTCH3
AL035425.2 YAP1 PEX26 HNRNPA0 VPS37B SSR1 KDM5C TMEM59 HPRT1 PEG10 ARF6 MKLN1 DDX55 PRKAR1B MYCBP FAM53C LRPPRC DDIT4 BRD4 EXT2 ABHD4 SLC4A1AP RIN1 SPCS1 PSD3
NSUN5 VPS45 NELFA RALGAPB DST TGOLN2 NT5C2 DDR2 POLA1 KANSL1 MYO1C ZNF710 ZNF468 PRPF38B REV3L RAB3D SREK1IP1 CHD9 ABHD5 ZSWIM8 SMURF1 WDR45B SLC39A1 MAST4 FAM222A
FAM171A1 THRA SRPRA WBP1L PIGA NDST1 KIF2C MEPCE NCOA5 ITGB4 SLC25A4 TMEM86A MYO10 EIF4ENIF1 CDC42EP4 TSKU MR1 ATG13 PSME3 EPS8 GPATCH3 TMEM109 LIAT1 EHMT2 HCCS
SRGAP1 NR2C2 CRTAP NIBAN1 NPAS2 SH3GL1 TMEM209 C2CD3 EXPH5 UBIAD1 SYNRG MAPKAPK3 ITGA3 NIF3L1 ATF6 ACBD6 RPRD2 HOXB8 CCDC71L TIMM23 TEX10 MED21 SOCS4 HSPA4 CCNDBP1
PRDX1 UXT SH2B1 EIF3I TMEM145 FZR1 SLC2A4RG ANKRD13C ITPR3 ANO1 SKAP2 CBLL1 PRR13 FBXL14 RPS15 TMEM87B ARFGAP1 TNPO1 TPD52L2 RPL30 RBM23 B3GNT7 ERVK3-1 TBX15 ABL1
EIF3L WAC MKRN3 SS18L1 TET1 BLZF1 CTXN1 TRMT11 ELFN2 SUPT7L PPIF BRSK2 UBE2H ZNF142 NFE2L1 VAV2 SHANK3 SPTBN1 PPP1R3E NEDD8 ALPK3 CDCP1 LRIG3 ATP6V0B CAPZA1
SKIL SECTM1 IFFO2 PELP1 IL17RD DPM2 ARL6IP4 ARID1A XPO1 MAP3K11 PMPCA BCAR3 WARS1 KIF3B PRSS8 RPAP3 DSTYK POLR1D BACE1 E2F2 APBB1 USPL1 CPNE3 TGFB1I1 ZNF48
TUBGCP4 KCTD1 SIK1 DNAJB9 ENAH GPC1 NRM DAXX USP14 TRIM4 ZUP1 EIF4G3 GPR153 BLTP2 GTF3C1 TOMM6 FCMR KCNA1 PDE4B CPSF2 IQGAP1 FTO PDPK1 GOLPH3 MAT2B
NR1D1 BCL9L CTDNEP1 KTI12 FOXO1 CBFB H6PD CCNT1 RASSF5 B4GALT1 SLC25A14 ETV3 GIGYF1 TEAD1 TMEM107 VANGL1 NFIL3 XKR8 ZSCAN29 FRK CDR2L SLC39A9 NUP153 KIAA2013 YME1L1
SELENON ARMC1 PTBP1 PPTC7 CDK5R1 BNIP3 PLAAT3 STAT6 ZDHHC20 ANP32B KLF13 MOSMO NOTCH1 SINHCAF PRKCZ RANBP10 PLCD3 RPL4 PTMS GDF11 HEYL PRMT5 DNMBP PANX1 ZNF207
LDLR DCAF16 GON4L ZNF609 PGAP6 CCDC138 PSMB2 H2BC14 HOMEZ PBX1 TXNRD1 PPAN-P2RY11 ARL5B PHF12 SLC25A6 IMPDH2 RAB1B CDH1 EMD AP3D1 PHC2 DVL2 ARAP2 ANXA6 ZNF121
EPHA2 NR4A2 CPSF6 CLTC SCYL1 QRICH1 TET3 SIX5 SF3A1 TAP2 KITLG GRWD1 EFNB1 NRARP EWSR1 VPS52 METTL16 PIK3CB CEBPB CKAP2 ELL2 IMP3 ENSG00000268533 MPP2 EXOC5
ZC3H18 DPY19L3 ZC2HC1C ZDHHC12 CHD8 SYNCRIP ZDHHC9 ANKRD40 ARHGEF12 PLPP2 PHC3 LZTS2 CLSTN1 EEIG2 FZD8 TNPO2 TPM3 PHLPP1 LRP6 CITED2 HSPA9 ZBTB22 TUBA1B CHD1 FBXL4
GPR107 ZSWIM4 RFX2 CIMIP2C IMPDH1 BCORL1 TRIP12 TFE3 PALM2 SLC37A3 NPM1 BCL3 OTUD1 SRPK1 HS3ST3B1 RBM14 TAOK3 CAAP1 LRRC8E TSLIG3A DNAAF5 ASIC1 MAPK1IP1L MT-ATP6 CTSZ
SLC10A4 FBXO41 VPS39 RND2 TFAP2C DEPDC1 DDX19A CPT1A SLC25A5 H1-0 STK17B MCL1 DDX47 RAI1 GARS1 MLEC PDE12 IBA57 DONSON YRDC PDZD8 NFATC2IP TAF12 CSNK2A1 STK40
KCMF1 GTF2E1 MAST1 MED25 PITRM1 UTP4 GDI1 WIZ PIGS GSK3A TRAM2 PPP6R1 TMEM106C XPR1 C14orf119 TLNRD1 SRRM3 RUSF1 RAB2A PLK1 NKRF TMEM17 SETD1B ADAM15 SUGP2
USP4 ZNF493 PTK7 GABARAP MAP7D1 SHANK2 ERI2 INSIG1 ABI2 COL12A1 C5orf24 TFAP4 TPPP ARHGAP31 TROAP SERPINB5 CDK19 CYTH3 LMAN2L SMAD7 BLTP3A AL590132.1 ZBTB40 PHLDA2 AGO1
BCL7A HOXB3 VPS13D MRPS5 RPUSD3 ELOVL7 SHMT2 RAPGEFL1 RFWD3 IPO8 ASH2L PDLIM5 ALDH1B1 FHIP2B ANKRD13B AQR TRIR SREK1 ZNF777 ARAP3 TOP3A FRAS1 HMGCR KIAA0040 ZNF460
HMGA1 ERG28 MYO1E

Targets supported by PAR-CLIP, qCLASH (5):
DDOST HDAC1 MT-CO2 MT-ND2 SLC22A23

Targets supported by qCLASH (5):
MT-CO1, TOMM70, SDHAF1, ENSG00000261147, QARS1
